Organism: Arabidopsis thaliana
Source: Gene Ontology annotations
Aspect: biological process
Evidence codes: IDA direct assay; IEA electronic annotation; IMP mutant phenotype; ISM sequence model

Genes annotated directly (10):
- AT2G25570 (binding protein): acts upstream of or within, ISM PMID:32051250
- AT4G35410 (Clathrin adaptor complex small chain family protein): involved in, IEA
- ABCG25 (ATP-binding cassette family G25): involved in, IDA PMID:20133881; IMP PMID:26334616
- ABCG40 (pleiotropic drug resistance 12): involved in, IMP PMID:26334616
- ABCG30 (pleiotropic drug resistance 2): involved in, IMP PMID:26334616
- AP19 (associated protein 19): involved in, IEA
- AT4G26020 (4/1 protein short form protein): involved in, IDA PMID:16903353
- SIEL (ARM repeat superfamily protein): acts upstream of or within, IMP PMID:21924907
- ABCG31 (pleiotropic drug resistance 3): involved in, IMP PMID:26334616
- SAR1: involved in, IEA

Further genes annotated to more specific terms (25):
QKY, STM, PDLP1, DOF2.4, AT5G61750, GLP8, EMB2757, AT3G10080, GLP5, AT2G43800, AT5G26700, AT3G15380, GLP10, GLP7, EMB25, SUB, AT1G43580, AT5G02460, PDLP4, EMB1586, PDLP2, MPB2C, ATHM3, GL22, PDLP3

GO term: intercellular transport
The movement of substances between cells.
Identifier: GO:0010496
Parent terms: is a transport
Child terms with annotated genes: plasmodesmata-mediated intercellular transport (25)
